Organism: Homo sapiens
Source: Enrichr library Rummagene signatures
Set type: gene sets mined from supplementary tables of open-access papers
Resource: https://rummagene.com/

Labelled up (15):
CCT2, HSP90AA1, RPL4, EEF2, YWHAZ, TCP1, CCT3, HSP90AA4P, TUBB, PRMT1, RPL30, H2BC13, RPS7, TUBA1A, YWHAQ

Gene list: PMC8375304-Table 5.XLSX-Reactome up-regulated-Unnamed 7
Study: PMC8375304
